Transcription factor: HOXD11 (homeobox D11)
Species: Homo sapiens
Database: ChEA3 tissue library, osteoblast
Content: genes co-expressed with the factor in samples of this tissue

Co-expressed genes (299):
HOXD10, SVEP1, PPARG, HOXA11, RP13-88F20.1, GPX3, CILP, POM121L3P, CACNB2, ACSS1, ZBTB16, IFITM2, SOX13, CDIPT, EVA1C, CST3, KB-1683C8.1, RPL36A-HNRNPH2, CEBPD, FBLN1, ACVRL1, HSPA2, SLC26A6, C15orf61, HS3ST4,
HAND2, DENND10P1, DKK1, RGCC, EDNRB, CFD, RNASEK-C17orf49, PNMA8B, TMEM204, MAOA, ITPKC, CLEC14A, ATP8B4, TNIP2, PIK3R1, TIMP4, CLDN7, C4B, RP11-483K5.2, FMO4, RASL10B, KLF15, AC234582.2, TMEM240, WEE1,
SRPX, OAF, ISL2, MMP7, HOXA10, SYPL2, CTD-3107M8.2, MAML3, HOXA13, GRIA1, PER1, TRNP1, HOXD9, LAMA2, HR, PISD, KMT5AP1, KCNE3, SNCAIP, FBLN5, CSF1, NR2F1, CCDC102A, MYPOP, CPM,
RIN2, TMT1A, GPR153, GGT5, TSPAN4, AKR1C2, POM121L1P, CCDC69, CDH20, ADM, IER5, FABP4, STMN2, THRAP3P1, SYN2, FKBP5, OXT, ARID3A, YPEL3, MME, CEBPB, TPM3P8, ADAM33, HIC1, SRRM3,
ROR2, GJD3, CFAP126, DPT, SBNO2, AC066615.1, TLE1, IMPA2, THRA, SERPINB7, FAM20A, BTBD2, TBX4, RPS7P8, GRAMD1A, SIX5, TNFRSF1A, DAB1, MARCHF10, KLHL29, MMD, CDC20P1, ACKR4, ZNF497, TNFSF12,
TMEM98, EEF1A1P4, NR1H3, S1PR3, AVIL, CTC-260F20.3, RP11-1035H13.3, EEF1A1P10, GLUL, S1PR2, CAT, BCRP1, OBSL1, COL7A1, GBGT1, SCN1A, ADCY3, SALL1, SOD3, TBX5, TNFSF13B, PCOLCE, TBX3, FOXO1, IFITM3,
PTK2B, PTGIR, PTX3, PCDH8, CTD-2545G14.7, IL1R1, CCDC85A, TPT1P5, OLFM4, NR2F6, SCARF2, HS6ST1P1, AC018738.2, ARHGAP6, ZBTB7A, LYPD3, DUSP23, SLPI, DEF6, ROM1, HEXD, RP11-810P12.1, EIF4BP2, SGCE, POM121L9P,
STK11, CCDC71L, CDC42EP5, RP11-368J22.2, CHST2, MYLKP1, IP6K3, PLEKHH3, F10, FOXF1, MAN2B1, SH3BP2, PRR5, TCIM, SCARA5, LINC02572, NYNRIN, EVA1B, SFRP1, TBX2, CTD-2576F9.1, CHKB-CPT1B, SSH2, IRS2, PDK4,
PDGFD, CPXM2, TRIP10, TERT, AC069368.3, PTCH1, DMRT2, HOXD12, PSG9, RP11-60C6.5, SMARCD2, HOXD13, SOCS1, ISL1, FAM167B, RP11-475E11.9, TBKBP1, ELANE, RP11-255B23.1, CLIC6, HDAC7, ZHX3, RP11-78F17.3, MEIS1, ZNF865,
BICRA, MGAT1, TWIST2, C1QTNF4, ALDH1A2, CXCL14, SNX19P2, CHRM2, POM121L7P, C1R, KCNIP3, PLCD3, RSPO1, NFIA, IRAK3, UCN, SLC22A17, ATXN7L2, CCND3P1, SSTR1, IQCJ-SCHIP1, FTH1P21, ADARB1, FOXF2, ADH1A,
WASH7P, MASP1, RP3-509I19.1, TRHDE, LDB1, ANGPT1, LPIN3, RP11-12M9.3, PRKG2, GLRXP3, CTC-484M2.1, ADGRA2, RPL10P3, ZFP36L2, CYB5A, RASL11A, RPL3P2, CD81, TSC22D4, CIMAP1B, PGM5P4, FMO1, CDKN1C, TNFAIP2, HOXC13,
IL6R, TYMP, PDCD7, FBXL12, PLD3, CIDEC, RP11-241I20.4, OCA2, LMTK3, TMEM196, C3, PARP4P2, PLEKHA6, SSTR5, RGMA, JAK3, CYP4F27P, SOX12, NCBP2L, TMEM259, RP11-253E3.1, RARRES2P2, GPSM1, EXTL2P1
